# endoplasmic reticulum calcium ion homeostasis

Organism: Homo sapiens
Source: Gene Ontology annotations
Aspect: biological process
Evidence codes: IBA biological aspect of ancestor; IDA direct assay; IEA electronic annotation; IGI genetic interaction; IMP mutant phenotype; ISS sequence or structural similarity; TAS traceable author statement

Any process involved in the maintenance of an internal steady state of calcium ions within the endoplasmic reticulum of a cell or between the endoplasmic reticulum and its surroundings.

Genes annotated directly (17):
- WFS1 (wolframin ER transmembrane glycoprotein): involved in, IDA PMID:16989814
- HERPUD1 (homocysteine inducible ER protein with ubiquitin like domain 1): involved in, IDA (part of response to endoplasmic reticulum stress) PMID:15102845; IDA (part of response to endoplasmic reticulum stress) PMID:22045699; IBA
- TUNAR (transmembrane neural differentiation associated intracellular calcium regulator): involved in, IDA PMID:34513312
- PML (PML nuclear body scaffold): involved in, ISS; IEA
- KCNK16 (potassium two pore domain channel subfamily K member 16): involved in, IMP PMID:28928238; IEA
- CAMK2D (calcium/calmodulin dependent protein kinase II delta): involved in, ISS
- ATP2A2 (ATPase sarcoplasmic/endoplasmic reticulum Ca2+ transporting 2): involved in, IDA PMID:10587333; IDA PMID:16402920
- KCTD17 (potassium channel tetramerization domain containing 17): involved in, IMP PMID:25983243
- SELENOK (selenoprotein K): involved in, IBA
- BAX (BCL2 associated X, apoptosis regulator): involved in, TAS PMID:18309324
- PSEN1 (presenilin 1): acts upstream of or within, IDA PMID:17431506 | involved in, IGI with UniProtKB:P49769 PMID:16959576; IMP PMID:25394380
- CCDC47 (coiled-coil domain containing 47): involved in, IMP PMID:30401460; IEA
- TMCO1 (transmembrane and coiled-coil domains 1): involved in, IDA PMID:27212239; IEA; IBA
- CLCC1 (chloride channel CLIC like 1): involved in, IMP PMID:37142673; IBA; IEA
- PACS2 (phosphofurin acidic cluster sorting protein 2): involved in, IMP PMID:15692567
- BAK1 (BCL2 antagonist/killer 1): involved in, TAS PMID:18309324; IEA
- BCL2 (BCL2 apoptosis regulator): involved in, TAS PMID:18309324

Further genes annotated to more specific terms (5):
ATP2A1 DMTN RAP1GDS1 TGM2 THADA

Identifier: GO:0032469
Synonyms: calcium ion homeostasis in endoplasmic reticulum; calcium ion homeostasis in ER; endoplasmic reticulum calcium ion concentration regulation; ER calcium ion concentration regulation; ER calcium ion homeostasis; regulation of calcium ion concentration in endoplasmic reticulum
Parent terms: is a intracellular calcium ion homeostasis
Child terms with annotated genes: positive regulation of endoplasmic reticulum calcium ion concentration (2); negative regulation of endoplasmic reticulum calcium ion concentration (4); smooth endoplasmic reticulum calcium ion homeostasis (1)
